# Ovarioleukodystrophy

Organism: Homo sapiens
Source: Harmonizome dataset DisGeNET Gene-Disease Associations
Set type: disease
Association: gene-disease associations curated from genetic association studies
Measurement: genetic association by data aggregation from genome-wide association and other genetic association studies

Genes (7):
EIF2B5, EIF2S2, AARS2, EIF2B3, EIF2B1, EIF2B2, EIF2B4

Link: https://www.disgenet.org/browser/0/1/0/C1847967
